Organism: Homo sapiens
Source: Probes & Drugs

Targets (14):
- AKT1 (AKT serine/threonine kinase 1): cellular pActivity 5.46
- PLCB1 (phospholipase C beta 1): biochemical pActivity 5.3
- PRKCA (protein kinase C alpha): cellular pActivity 4.92
- PRKCB (protein kinase C beta): cellular pActivity 4.92
- PRKCD (protein kinase C delta): cellular pActivity 4.92
- PRKCE (protein kinase C epsilon): cellular pActivity 4.92
- PRKCG (protein kinase C gamma): cellular pActivity 4.92
- PRKCH (protein kinase C eta): cellular pActivity 4.92
- PRKCI (protein kinase C iota): cellular pActivity 4.92
- PRKCQ (protein kinase C theta): cellular pActivity 4.92
- PRKCZ (protein kinase C zeta): cellular pActivity 4.92
- PRKD1 (protein kinase D1): cellular pActivity 4.92
- PRKD3 (protein kinase D3): cellular pActivity 4.92
- PTAFR (platelet activating factor receptor): biochemical pActivity 5.75

Compound: EDELFOSINE
